Mesenchymal cell, Lung, Lung Squamous Cell Carcinoma
Homo sapiens, CellMarker 2.0

Cell Ontology: CL:0008019
Papers: LINE-1 Retrotransposition Promotes the Development and Progression of Lung Squamous Cell Carcinoma by Disrupting the Tumor-Suppressor Gene FGGY. Cancer research 2019 (PMID 31289132)
Tissue: Lung
Condition: Lung Squamous Cell Carcinoma

Marker genes (6):
- ZEB1 (zinc finger E-box binding homeobox 1): experiment (PMID 31289132)
- TWIST1 (twist family bHLH transcription factor 1): experiment (PMID 31289132)
- b-catenin: experiment (PMID 31289132)
- N-cadherin: experiment (PMID 31289132)
- SNAI2 (snail family transcriptional repressor 2): experiment (PMID 31289132)
- SNAI1 (snail family transcriptional repressor 1): experiment (PMID 31289132)
